GO term: oxidoreductase activity, acting on paired donors, with incorporation or reduction of molecular oxygen
Species: Dictyostelium discoideum
Database: Gene Ontology annotations
Description: Catalysis of an oxidation-reduction (redox) reaction in which hydrogen or electrons are transferred from each of two donors, and molecular oxygen is reduced or incorporated into a donor.
Identifier: GO:0016705
Parent terms: is a oxidoreductase activity
Child terms with annotated genes: 2-oxoglutarate-dependent dioxygenase activity (24); oxidoreductase activity, acting on paired donors, with incorporation or reduction of molecular oxygen, NAD(P)H as one donor, and incorporation of two atoms of oxygen into one donor (2); oxidoreductase activity, acting on paired donors, with incorporation or reduction of molecular oxygen, NAD(P)H as one donor, and incorporation of one atom of oxygen (9); oxidoreductase activity, acting on paired donors, with incorporation or reduction of molecular oxygen, reduced flavin or flavoprotein as one donor, and incorporation of one atom of oxygen (29); oxidoreductase activity, acting on paired donors, with incorporation or reduction of molecular oxygen, reduced iron-sulfur protein as one donor, and incorporation of one atom of oxygen (1); oxidoreductase activity, acting on paired donors, with incorporation or reduction of molecular oxygen, reduced pteridine as one donor, and incorporation of one atom of oxygen (4); oxidoreductase activity, acting on paired donors, with incorporation or reduction of molecular oxygen, reduced ascorbate as one donor, and incorporation of one atom of oxygen (1); oxidoreductase activity, acting on paired donors, with incorporation or reduction of molecular oxygen, another compound as one donor, and incorporation of one atom of oxygen (4); oxidoreductase activity, acting on paired donors, with oxidation of a pair of donors resulting in the reduction of molecular oxygen to two molecules of water (7); deoxyhypusine monooxygenase activity (2); halogenase activity (1)
Aspect: molecular function
Evidence codes: IEA electronic annotation

Genes annotated directly: enables, IEA (52):
DDB_G0285501, CYP520B1, DDB_G0287671, CYP519E1, CYP51, CYP554A1, CYP519C1, CYP520A1, CYP517A1, CYP513C1, CYP518A1, CYP518B1, CYP513D1, coq6, CYP519A1, CYP508A1-2, CYP525A1, CYP517A2, CYP513B1, CYP516A1, CYP519D1, CYP513F1, CYP515A1, CYP516B1, CYP513A3,
CYP513A1, CYP508A3-2, DDB_G0281783, CYP508A1-1, CYP513E1, CYP521A1, CYP555A1, DDB_G0275385, CYP508D1, CYP514A2, CYP508A2-1, CYP522A1, DDB_G0284409, CYP508C1, CYP514A1, CYP556A1, phyA, CYP508A3-1, CYP517A4, CYP515B1, CYP508A4, CYP519B1, CYP514A4, CYP508B1, CYP508A2-2,
DDB_G0270778, CYP524A1

Further genes annotated to more specific terms (49):
- pah (phenylalanine 4-monooxygenase)
- Ddaco (hypothetical protein)
- DDB_G0289931 (hypothetical protein)
- DDB_G0289779 (hypothetical protein)
- poxA (animal heme peroxidase family protein)
- DDB_G0281443 (hypothetical protein)
- DDB_G0286203 (hypothetical protein)
- desA (dihydroceramide desaturase)
- DDB_G0293542 (hypothetical protein)
- fhbB (hypothetical protein)
- DDB_G0279611 (sterol desaturase family protein)
- DDB_G0292888 (hypothetical protein)
- DDB_G0288801 (cytochrome b5 domain-containing protein)
- DDB_G0282137 (hypothetical protein)
- DDB_G0282495 (hypothetical protein)
- jcdB (transcription factor jumonji, jmjC domain-containing protein)
- DDB_G0349042
- DDB_G0289605 (hypothetical protein)
- fhbA (hypothetical protein)
- fadA (delta 5 fatty acid desaturase)
- jcdE (transcription factor jumonji, jmjC domain-containing protein)
- jcdD (transcription factor jumonji, jmjC domain-containing protein)
- jcdC (transcription factor jumonji, jmjC domain-containing protein)
- DDB_G0293582 (2-oxoglutarate and Fe-dependent oxygenase family protein)
- DDB_G0271660 (hypothetical protein)
- kmo (kynurenine 3-hydroxylase)
- dohh-1 (PBS lyase HEAT-like repeat-containing protein)
- fadB (delta 5 fatty acid desaturase)
- DDB_G0289925 (N,N-dimethylaniline,NADPH:oxygen oxidoreductase, N-oxide-forming)
- DDB_G0273105 (cytochrome b5 domain-containing protein)
- DDB_G0289927 (hypothetical protein)
- jcdF (transcription factor jumonji, jmjC domain-containing protein)
- DDB_G0288859 (C2H2-type zinc finger-containing protein)
- alkB (alkylated DNA repair protein)
- dohh-2 (PBS lyase HEAT-like repeat-containing protein)
- DDB_G0273837 (delta 9 fatty acid desaturase)
- DDB_G0270946 (C-4 methyl sterol oxidase)
- DDB_G0269788 (C-4 methyl sterol oxidase)
- rbbB (ARID/BRIGHT DNA binding domain-containing protein)
- jcdG (cupin region-containing protein)
- coq7 (ubiquinone biosynthesis protein)
- DDB_G0294553 (delta 5 fatty acid desaturase)
- DDB_G0289929 (hypothetical protein)
- jcdA (transcription factor jumonji, jmjC domain-containing protein)
- sqle (squalene epoxidase)
- DDB_G0274231 (hypothetical protein)
- DDB_G0277137 (SUR2-type hydroxylase/desaturase catalytic region-containing protein)
- DDB_G0283291 (hypothetical protein)
- DDB_G0269908 (hypothetical protein)
